Gene set: 19933690-TableS1
Species: Homo sapiens
Database: Harmonizome dataset GeneSigDB Published Gene Signatures
Study: PMID:19933690
Link: http://genesigdb.org/genesigdb/signaturedetail.jsp?signatureId=19933690-TableS1
Set type: PubMedID
Association: gene-PubMedID associations by PubMedID of publication reporting gene signature
Measurement: association by data aggregation

Genes (111):
ABO, SCGB3A1, PTPRT, TRH, LCN2, CLIC6, MXRA5, SPTSSB, TFF3, ZNF479, PLEKHS1, CYGB, BPIFB1, SIX1, SAA1, KBTBD11, LRRC4C, LCE2D, PDE8B, MMP26, PPY, EDN3, HBA1, COL16A1, PROM2,
FAM3B, MARCO, KRT33B, TREML3P, HBG1, ADRB2, ASPN, SHE, HP, TRPC3, FXYD4, LHX5, ITGA8, RBM20, CYP4X1, SLC26A4, PLAC8, TMEM100, CYP4F12, VEPH1, TNNC1, FYB2, GLI1, ZNF469, MCOLN3,
S100A2, LAMP5, CXCL6, B3GAT1, SULT2B1, S100A8, NPY1R, ELMOD1, CLIC5, PRG4, FAM81A, CPA3, NR0B1, CCN5, TMEM67, TTTY15, TMEM130, OGN, LRRC17, ATP1A2, GLRB, CTNNA2, JCHAIN, RGPD1, PRKCG,
LRFN5, SLC24A4, COL12A1, CCDC3, SELP, SERPINB4, SLC5A8, CFH, CAPN6, CXXC4, SPDEF, LTF, WNT3A, PKNOX2, FAM3D, PRRX1, FBXO2, ZNF711, CD8B, NPR3, STMN2, KLK1, POSTN, MUC4, CLEC4D,
CEACAM4, CCR7, HOXA13, CAVIN2, KRT4, SLITRK6, FLRT3, DUSP26, PKHD1L1, HBA2, GLYATL2
